# combined oxidative phosphorylation deficiency 13

Organism: Mus musculus
Source: Alliance of Genome Resources disease annotations
Evidence codes: IEA electronic annotation

A combined oxidative phosphorylation deficiency characterized by development of severe neurological impairment in the first months of life that has material basis in homozygous or compound heterozygous mutation in the PNPT1 gene on chromosome 2p16.1.

Associated genes (1):
- Pnpt1 (polyribonucleotide nucleotidyltransferase 1): implicated via orthology, IEA based on PNPT1 (Hsa)

Identifier: DOID:0111467
Synonyms: COMBINED OXIDATIVE PHOSPHORYLATION DEFECT TYPE 13; COXPD13
Parent terms: is a autosomal recessive disease; is a combined oxidative phosphorylation deficiency
